Organism: Macaca mulatta
Source: Gene Ontology annotations
Aspect: biological process
Evidence codes: IEA electronic annotation

Genes annotated directly (1):
- PHOX2B (paired like homeobox 2B): involved in, IEA

GO term: medullary reticular formation development
The process whose specific outcome is the progression of the medullary reticular formation over time, from its formation to the mature structure. The medullary reticular formation is a series of brain nuclei located in the medulla oblongata.
Identifier: GO:0021723
Parent terms: is a animal gross anatomical part developmental process; part of medulla oblongata development
